ABLIM3
Homo sapiens, Harmonizome dataset Pathway Commons Protein-Protein Interactions

actin binding LIM protein family, member 3. The LIM domain is a double zinc finger structure that promotes protein-protein interactions. LIM domain proteins, such as ABLIM3, play roles in embryonic development, cell lineage determination, and cancer (Krupp et al., 2006 [PubMed 16328021]).[supplied by OMIM, Mar 2008] (NCBI Entrez Gene Database, 22885)

Link: http://www.ncbi.nlm.nih.gov/gene/22885
Set type: interacting protein
Association: protein-protein associations from low-throughput or high-throughput protein-protein interaction data
Measurement: association by data aggregation

Genes (281):
ABLIM1, ABRA, ACTA1, ACTC1, ACTG1, ACTG2, ACTN1, ACTN4, ACTR2, ACTR3, ADD3, AHNAK, ALG3, ANXA2, ANXA6, AP2A1, AP2B1, AP2M1, AP2S1, ARHGEF6, ARHGEF7, ARPC1A, ARPC2, ARPC3, ARPC4,
ARPC5, ATAD3A, ATP5F1A, BCLAF1, BUD13, CAMK2D, CAMK2G, CAPZB, CBLB, CBR1, CCM2L, CD59, CFL1, CFL2, CILK1, CORO1B, CORO1C, CTNNA1, CTNNB1, CTNND1, CTTN, DAPK3, DBN1, DDX21, DDX39B,
DDX3X, DDX5, DDX51, DDX6, DHX9, DKC1, DLD, DLST, DNAJA2, DST, DTX3L, DUT, DYNLL1, DYRK1B, EEF1A1, EEF1G, EEF2, EGFR, EIF4A1, EIF4A3, EPPK1, EXOSC9, FIP1L1, FLII, FLNA,
FLNB, FSCN1, GFPT1, GMFB, GRB2, GRWD1, GSN, GSTM1, GSTM3, GSTP1, GTF3C2, H2AC19, H2BC9, H3C2, H4C6, HACD3, HADHB, HNRNPA1, HNRNPA2B1, HNRNPF, HNRNPH1, HNRNPH2, HNRNPK, HNRNPU, HSP90AA1,
HSP90AB1, HSPA1L, HSPA5, HSPA8, HSPB1, HSPD1, HTRA1, ILF3, IMPDH2, IPO7, IQGAP1, IQSEC1, ITPR3, JCAD, JUP, KRT17, KRT18, KRT7, KRT8, LAD1, LARP7, LIMA1, LMNA, LMNB1, LMNB2,
LMO7, LRRFIP2, LSR, LUC7L2, LUZP1, LYN, LZTS2, MARVELD2, MATR3, MCM2, MCM4, MCM6, MCM7, MIOS, MPRIP, MYH10, MYH14, MYH9, MYL12A, MYL6, MYO18A, MYO1A, MYO1B, MYO1C, MYO3B,
MYO6, NEXN, NONO, NOP2, NOP56, NPM1, NUCLEOLIN, NUP88, PABPC1, PAWR, PCMT1, PDCD6, PDLIM7, PHGDH, PKM, PKP2, PKP3, PLEC, PLS3, PPAN, PPIA, PPP1CB, PPP1R12A, PPP1R9B, PPP3CA,
PPP6R3, PRDX1, PRKCD, PRKDC, PRMT5, PRPF3, PTBP1, PTPN11, RACGAP1, RAI14, RBBP7, RBM14, RBM39, RCC2, RGS7, RPL10, RPL12, RPL18, RPL18A, RPL21, RPL23, RPL23A, RPL24, RPL26, RPL27,
RPL27A, RPL3, RPL30, RPL31, RPL35A, RPL36, RPL4, RPL7, RPLP2, RPS11, RPS13, RPS14, RPS15A, RPS16, RPS18, RPS20, RPS23, RPS25, RPS26, RPS28, RPS3, RPS3A, RPS5, RPS8, RPS9,
RSRC2, RUVBL1, RUVBL2, S100A6, SAFB2, SCIN, SDAD1, SERPINH1, SHC1, SHMT2, SIPA1L1, SLC25A3, SLC25A4, SMARCA5, SMU1, SNRPD2, SNTB2, SNW1, SOS1, SPECC1, SPECC1L, SPTAN1, SPTBN1, SRP14, SRP9,
SRSF10, SSBP1, ST6GAL2, STT3B, SVIL, SYNPO, TAOK2, THRAP3, TMOD3, TPM1, TPM2, TTC7A, TUBA1B, TUBA4A, TUBB, TUBB3, TUBB4B, TUFM, UACA, UBB, UGDH, USP39, UTP18, VAV2, VAV3,
WDR1, WDR43, XRCC6, XRN2, ZC3H18, ZNF185
